# WAY-321002

Organism: Homo sapiens
Source: Probes & Drugs

Targets (9):
- ALDH1A1 (aldehyde dehydrogenase 1 family member A1): biochemical pActivity 4.4
- CYP1A2 (cytochrome P450 family 1 subfamily A member 2): biochemical pActivity 5.95
- CYP2C19 (cytochrome P450 family 2 subfamily C member 19): biochemical pActivity 4.9
- CYP2C9 (cytochrome P450 family 2 subfamily C member 9): biochemical pActivity 5.45
- CYP2D6 (cytochrome P450 family 2 subfamily D member 6 (gene/pseudogene)): biochemical pActivity 4.75
- CYP3A4 (cytochrome P450 family 3 subfamily A member 4): biochemical pActivity 6.0
- FTL (ferritin light chain): biochemical pActivity 4.7
- PDE5A (phosphodiesterase 5A): biochemical pActivity 5.07
- POLB (DNA polymerase beta): biochemical pActivity 5.35
